Graft vs Host Disease
Mus musculus, miEAA, MNDR mature

microRNAs (8):
- mmu-miR-155-5p
- mmu-miR-17-5p
- mmu-miR-18a-5p
- mmu-miR-19a-3p
- mmu-miR-19b-1-5p
- mmu-miR-20a-5p
- mmu-miR-92a-1-5p
- mmu-miR-92a-3p
